Gene list: hsa-miR-3200-3p
Species: Homo sapiens
Database: Harmonizome dataset TargetScan Predicted Nonconserved microRNA Targets
Link: http://www.targetscan.org/cgi-bin/targetscan/vert_70/targetscan.cgi?mirg=hsa-miR-3200-3p
Set type: microRNA
Association: target gene-microRNA associations predicted using nonconserved miRNA seed sequences
Measurement: association by computational motif search

Genes (222):
AP2B1, ARHGAP21, INSYN2A, SYN3, REM2, POT1, PIH1D2, TOPBP1, PCDH11X, REPS2, SYTL5, SLC33A1, LINC03122, SNX24, AGPAT4, DIPK2B, CRISP1, CYP51A1, TNFSF15, CPNE3, SMOC2, BBS4, APOL3, IMPACT, CFAP184,
AFTPH, CNGA1, TRAF6, GLIPR1, NAGA, LYVE1, ASB1, MYO19, ZNF793, FAM110C, MTSS1, TMEM140, SREK1IP1, DACT1, SCNM1, B4GALT6, TRIM44, KIAA0319, TNFAIP8L2-SCNM1, AK9, CNGA3, GTF2E1, MMD, ZIC4, CATSPER2,
TUSC2, LDB2, ANKRD10, KRT77, ALG13, USPL1, VPS39, PPIA, ZNF185, MYD88, TRAT1, APOL2, SGIP1, SBNO1, ZNF587, CNKSR2, CP, RHOA, ZNF417, RIN2, FGF1, ZRANB2, TLL1, SLC35D4, GCSAM,
GPR17, NUDT4, POLR1B, C15orf61, AKAP19, DENND1B, DNAJB11, SLC17A9, ADD2, C1orf52, ENTHD1, ABCA7, SETD2, TEAD3, ZFP14, FOXF2, KDM2B, MARCHF4, NOL8, SFTPA1, KCNQ5, AGL, IPO11, FPR3, ZNF468,
MAP7D3, PABPC3, CSTF2T, MAP4K5, ABCG5, DUSP4, NIPSNAP2, PIK3IP1, CCDC70, HSF5, DPY19L4, TJP1, CTPS2, ZNF28, DRD1, CCDC146, HERC4, SYCP2L, CFDP1, SLAMF7, ZIK1, P2RX6, TIPE3, SCARA5, ACSL4,
PSAT1, RPS6KB1, UBE2D2, TENM4, PHC1, PLAC8, GLIS2, RPAP2, KAT2B, PTPN5, C1orf94, NREP, TMEM158, SEC23IP, RBM11, GULP1, C10orf67, ANGPT1, DCAF12L1, BAG5, KCND2, ARL13B, GRM7, ABCC12, GAD2,
RAPGEF5, GNAZ, BRAT1, GCNT1, KCNJ6, ELL2, ZNF365, PDE4D, SEMG2, KRTAP5-10, CHML, MUC7, AKT1, ZNF83, RPAP3, RGPD8, KDR, GGACT, INPP4A, GRAMD2B, ANO6, ZNF415, COL10A1, RGPD4, RGPD5,
FAM114A1, USH2A, DCAF10, TIFAB, RGPD6, SMC4, CACNA2D4, YEATS2, PLCL1, GCC2, C1D, DOCK4, ATP2B3, COLGALT1, SNAP29, H2AZ2, ZNF816-ZNF321P, DSG1, VAX1, C5AR1, AMBN, ANKRD13C, RABL3, RAD1, PCSK6,
CHCHD1, KRTAP5-2, CLEC16A, CLCN3, PCDH7, B4GALT1, TSPYL1, ARMC8, ABCC5, MIPOL1, ZNF785, FIGNL1, C9orf163, ALKBH5, FUNDC2, SH3D19, STAG3L3, SLC27A4, L1TD1, HOXC4, NR1D2, POLE4
